Organism: Caenorhabditis elegans
Source: Alliance of Genome Resources disease annotations
Evidence codes: IEA electronic annotation

Associated genes (2):
- vab-23 (C4H2-type domain-containing protein): implicated via orthology, IEA based on ZC4H2 (Hsa)
- ZK930.2 (C4H2-type domain-containing protein): implicated via orthology, IEA based on ZC4H2 (Hsa)

Disease: female-restricted Wieacker-Wolff syndrome
A syndromic X-linked intellectual disability that has material basis in heterozygous mutation in the ZC4H2 gene on chromosome Xq11.
Identifier: DOID:0061015
Synonyms: WIEACKER-WOLFF SYNDROME, FEMALE-RESTRICTED; WRWFFR
Parent terms: is a syndromic X-linked intellectual disability; is a X-linked dominant disease
